# chloride:proton antiporter activity

Organism: Escherichia coli K-12
Source: Gene Ontology annotations
Aspect: molecular function
Evidence codes: IBA biological aspect of ancestor; IDA direct assay

Enables the transfer of a solute or solutes from one side of a membrane to the other according to the reaction: chloride(out) + proton(in) = chloride(in) + proton(out).

Genes annotated directly (1):
- clcA (chloride:H(+) antiporter ClcA): enables, IDA PMID:14985752; IBA

Identifier: GO:0062158
Parent terms: is a solute:inorganic anion antiporter activity; is a proton transmembrane transporter activity; is a chloride transmembrane transporter activity
